Transcription factor: ZNF35 (zinc finger protein 35)
Species: Homo sapiens
Database: ChEA3 tissue library, muscle
Content: genes co-expressed with the factor in samples of this tissue

Co-expressed genes (300):
KIAA1586, TIMM10B, PDCD10, RFC1, IFT74, PPIL4, MAGOHB, RBM34, SCFD1, PAK1IP1, CTC-359D24.3, ZNF223, RIOK2, TAX1BP1, TXNDC9, SRP19, MED31, ZNF613, PIBF1, MPHOSPH10, POP5, SRFBP1, FAM204A, LEO1, SDAD1,
TMA16, COMMD2, DYRK4, RPP30, FSAF1, PFDN4, ZSCAN16, ANKRD49, SARNP, MBIP, C8orf48, ZBED11, MED21, ARL13B, ERCC8, FRG1, DCTN6, PMS1, YAE1, NDUFC2-KCTD14, ASTE1, THUMPD2, ZNF226, POLR2K, SUMO4,
SREK1IP1, EAPP, RPS12P5, HDAC8, TOPORS, PRIMPOL, SHOC2, TSLIG1, CWF19L2, EEF1E1, LRIF1, HYLS1, NAT1, ODR4, ANAPC10, TVP23C, GTF2H1, CENPS, ZUP1, TMEM267, CFAP36, ORC5, CDC40, POLR1F, POC5,
NIFK, FRG1CP, RSRC1, AC006461.2, CDC123, DCAF13, ZNF227, WASHC3, TXNP6, TMEM87A, BRIX1, FAM229B, RPS27L, COQ10B, MAK16, ZNF669, LSM8, TRIT1, VEPH1, C14orf119, SF3B6, TMEM14A, IFT43, SUGCT, RPL26L1,
RP11-449H3.3, RBIS, GTF2B, C5orf46, ZNF597, IFT25, BTBD10, LY96, WRN, RP11-8L18.2, OSTCP1, TMCO1, CRIPT, RPL21P2, CD58, ZCCHC17, NOC3L, C2orf76, NOL7, PDCL, METTL18, TRMT11, EVI5, MRPS14, ORMDL2,
RPL21P18, MYNN, PEX3, BLZF1, NOP10, PUM3, RP11-162A23.5, TAF9, RP11-458F8.3, NRBF2, RP3-476K8.4, GNPDA2, DERL2, PTS, NME5, DDX47, CYP20A1, LARP7, PBDC1, RPL3P1, TFB1M, CCDC82, RP11-151F5.2, TGS1, UTP23,
RP11-139K1.2, CSTA, DCLRE1C, AC092798.2, DUSP11, SSBP1, ZBTB8OSP2, CCDC59, RAMAC, RP11-471B18.1, FRG1BP, RP11-267J23.1, ZNF112, RPL12P15, TCEAL8, RPS18P6, ARL3, RPL15P2, RP5-864K19.6, POLR1C, RP11-214O14.1, CTD-2015H6.2, CASP6, TASP1, NOL8,
RP11-360D2.2, CETN3, AC020983.5, NSL1, DNAJC15, TVP23B, DEMA1, RPL7P16, LCA5, RPL5P8, SNRPB2, CTD-3236F5.1, RP11-734C14.2, RPL21P111, CFAP300, TRAPPC13, RPS27AP3, RP11-277I20.3, CCNC, MRPS36P1, RPL35P9, CWC22, MRPL47, CKLF, FBXO8,
RP11-692N5.2, GPATCH11, MIER1, RP11-9D8.1, PPIL3, CTD-2301A4.3, RPL34P6, RP11-546B8.5, MPHOSPH6, CCDC167, RPL6P27, RP11-383G10.3, TOMM5, RP11-134E15.2, RP11-112N23.1, RPS3AP49, RPL3P8, TAF1B, ARFIP1, CTB-1048E9.7, ATF6, RPL19P21, RPL34P18, RPL31P49, HIKESHI,
RP11-234A1.1, RP11-466F5.9, FAM133DP, COIL, RP11-289K10.1, RP11-235D19.2, RPL34P34, RPL21P10, RPL3P7, CTB-88F18.3, RPL12P12, RPL7P61, AC104389.32, ZNF830, ZNF184, AC092155.1, RPL21P119, RP11-120J4.1, HSF2BP, RP1-40G4P.1, THYN1, DNAJC25-GNG10, AC093142.2, RPL3P4, CENPS-CORT,
ATG3, LSM1, RP11-216N21.2, RNF216P1, ZCCHC7, EXOSC1, RP11-812I20.2, CTD-2287O16.1, RPL21P4, RP11-416H1.1, PSMC1P5, KRABD4, RP11-112J1.1, RPL12P1, RP11-133K1.1, ZNF155, RPL23AP73, RPL18AP3, CTC-209L16.1, BBS12, RP11-244J10.1, RPL34P27, TAF12, RP11-30K9.1, RPL7P24,
PIERCE2, RPL26P19, LAMTOR3, RP11-20O24.1, RP3-406A7.3, RPL23AP38, RPLP1P11, AC006386.1, AC012005.1, RPL21P43, RPL36AP40, RP1-102E24.1, RP11-7F17.1, PSMG2, C1GALT1C1, CCDC174, SEC61G, AC016712.2, COMMD6, RPL21P131, RPS3AP5, RP11-314A20.1, RP11-296O14.1, RPL3P3, CFAP96
